protein K48-linked ubiquitination
Drosophila melanogaster, Gene Ontology annotations

A protein ubiquitination process in which a polymer of ubiquitin, formed by linkages between lysine residues at position 48 of the ubiquitin monomers, is added to a protein. K48-linked ubiquitination targets the substrate protein for degradation.

Identifier: GO:0070936
Synonyms: protein K48-linked polyubiquitination
Parent terms: is a protein polyubiquitination
Aspect: biological process
Evidence codes: IBA biological aspect of ancestor; IDA direct assay; IEA electronic annotation; IMP mutant phenotype; ISS sequence or structural similarity

Genes annotated directly (11):
- CG2924 (uncharacterized protein): involved in, ISS
- CG7656 (uncharacterized protein): involved in, ISS
- Diap2 (Death-associated inhibitor of apoptosis 2): involved in, IDA PMID:17205079; IEA
- Pli (Pellino): involved in, IMP (has input Myd88) PMID:24632597
- rdx (roadkill): involved in, IDA PMID:23747190
- hyd (hyperplastic discs): involved in, ISS
- Ubr3 (Ubr3 ubiquitin ligase): involved in, IDA PMID:27195754
- CG14435 (uncharacterized protein): involved in, IBA
- Diap1 (Death-associated inhibitor of apoptosis 1): involved in, IMP PMID:23940367; IEA
- Cul3 (Cullin 3): involved in, IDA PMID:23747190
- APC4 (Anaphase Promoting Complex subunit 4): involved in, IEA
